microRNA set: QDPR
Species: Homo sapiens
Database: miEAA, NPInter mature

microRNAs (47):
hsa-miR-124-3p, hsa-miR-1284, hsa-miR-132-3p, hsa-miR-140-3p, hsa-miR-143-3p, hsa-miR-181a-3p, hsa-miR-181b-5p, hsa-miR-181c-3p, hsa-miR-181d-5p, hsa-miR-1827, hsa-miR-19b-1-5p, hsa-miR-19b-2-5p, hsa-miR-212-3p, hsa-miR-3065-3p, hsa-miR-31-3p, hsa-miR-3117-3p, hsa-miR-3164, hsa-miR-3169, hsa-miR-323b-3p, hsa-miR-34a-3p, hsa-miR-34b-3p, hsa-miR-34c-3p, hsa-miR-4252, hsa-miR-4262, hsa-miR-4329,
hsa-miR-448, hsa-miR-449a, hsa-miR-449b-3p, hsa-miR-449c-3p, hsa-miR-4770, hsa-miR-489-3p, hsa-miR-498-5p, hsa-miR-506-3p, hsa-miR-510-5p, hsa-miR-512-3p, hsa-miR-541-3p, hsa-miR-543, hsa-miR-551b-3p, hsa-miR-570-3p, hsa-miR-6088, hsa-miR-656-3p, hsa-miR-7-1-3p, hsa-miR-7-2-3p, hsa-miR-764, hsa-miR-888-3p, hsa-miR-921, hsa-miR-940
